gga-miR-12243-5p
Gallus gallus, miRDB v6.0

Method: targets predicted by MirTarget, scored from 50 to 100; a score above 80 is most likely real

Predicted targets, score 80 to 90 (37):
- ADAMTS3 (ADAM metallopeptidase with thrombospondin type 1 motif 3)
- AMMECR1L (AMMECR1 like)
- ARHGAP12 (Rho GTPase activating protein 12)
- ATRIP (ATR interacting protein)
- BGN (biglycan)
- C12orf75 (chromosome 12 open reading frame 75)
- CDC34 (cell division cycle 34, ubiqiutin conjugating enzyme)
- CHAD (chondroadherin)
- EPDR1 (ependymin related 1)
- FHIT (fragile histidine triad diadenosine triphosphatase)
- FOXP1 (forkhead box P1)
- FOXQ1 (forkhead box Q1)
- GSTK1 (glutathione S-transferase kappa 1)
- KCNC1 (potassium voltage-gated channel subfamily C member 1)
- KCNQ5 (potassium voltage-gated channel subfamily Q member 5)
- KCTD10 (potassium channel tetramerization domain containing 10)
- KIF26B (kinesin family member 26B)
- KLHL31 (kelch like family member 31)
- LDB3 (LIM domain binding 3)
- LOC107051846 (uncharacterized LOC107051846)
- LRRC2 (leucine rich repeat containing 2)
- LTAP1 (lipid transport auxiliary protein 1)
- MTHFD1L (methylenetetrahydrofolate dehydrogenase (NADP+ dependent) 1 like)
- MYL3 (myosin, light chain 3, alkali; ventricular, skeletal, slow)
- NR3C2 (nuclear receptor subfamily 3 group C member 2)
- PRR5L (proline rich 5 like)
- RAP1B (RAP1B, member of RAS oncogene family)
- RGS4 (regulator of G-protein signaling 4)
- RNF180 (ring finger protein 180)
- SLC13A3 (solute carrier family 13 member 3)
- TMEM129 (transmembrane protein 129)
- TNFRSF8 (TNF receptor superfamily member 8)
- TRPM3 (transient receptor potential cation channel subfamily M member 3)
- UBN1 (ubinuclein 1)
- XKR6 (XK related 6)
- ZBTB46 (zinc finger and BTB domain containing 46)
- ZNF407 (zinc finger protein 407)

Predicted targets, score 90 to 100 (11):
CCP110, CNTN3, ERCC6L2, H3-3B, HEBP2, KCNK4, LIMK2, LOC418423, LY86, MFSD4A, SMAP1

Transcript models since retired from RefSeq, score 80 or more (46):
- XM_015282424
- XM_015294659
- XM_015287209
- XM_004938492
- XM_004938487
- XM_015278481
- XM_004938491
- XM_015283993
- XM_015276101
- XM_015294652
- XM_416886
- XM_015273223
- XM_015276099
- XM_015293226
- XM_015296816
- XM_015293116
- XM_015278479
- XM_420237
- XM_015300047
- XM_015278483
- XM_015293227
- XM_015298031
- XM_015278482
- XM_015273215
- XM_004938485
- XM_015296814
- XM_015294651
- XM_015294657
- XM_015278478
- XM_015294660
- XM_004938484
- XM_015294656
- XM_015282427
- XM_015296607
- XM_015293641
- XM_015278480
- XM_015296612
- XM_015296610
- NM_001277803
- XM_015294650
- XM_414478
- XM_015293121
- XM_015298029
- XM_015294649
- XM_015294654
- XM_015293118
